Organism: Homo sapiens
Source: singleCellBase
Tissue: Testicle

Markers, PMID 30726734 (1):
- SYCP3 (synaptonemal complex protein 3)

Cell type: Spc, Testicle
Papers: The Neonatal and Adult Human Testis Defined at the Single-Cell Level
